Gene-disease associations from all sources, text mining included, DisGeNET
Organism: Homo sapiens
Each line gives the genes, then the name.

BEST1, PLXNA2, LCA5 -> Scleral staphyloma
MFRP, PRSS56 -> Scleral thickening
FN1 -> Scleredema Adultorum
GYPA, IL1A, IL1B -> Scleritis and episcleritis (disorder)
GJA8 -> Sclerocornea, Autosomal Dominant
CCN2 -> Scleroderma-like secondary cutaneous sclerosis
AR -> Sclerosing Polycystic Adenosis
SMUG1 -> Sclerosing encapsulating peritonitis
HLA-DRB1, RBM45 -> Sclerosing lymphocytic lobulitis
CCL18 -> Sclerosing peritonitis
STAR, STAT6, VEGFA -> Sclerosing stromal tumor
NGLY1 -> Sclerosis of finger phalanx
LMNA -> Sclerosis of hand bone
MMP2, MMP14 -> Sclerotic cranial sutures
SOST -> Sclerotic scapulae
LRP5 -> Sclerotic vertebral body
CLCN7, DMP1, ENPP1, CCN6, SOST -> Sclerotic vertebral endplates
HLA-A -> Scotoma, Arcuate
ACO2, CYP4V2 -> Scotoma, Paracentral
FLVCR1, TRNT1 -> Scotoma, Ring
RHO, APOB -> Scotopic sensitivity
NHS -> Screwdriver-shaped incisors
CDKN2A, CDKN2B -> Scrotal Carcinoma
AR, MAMLD1 -> Scrotal hypospadias
CYP51A1, POMC, ST11 -> Scurfiness of scalp
GULOP, HP, TNF -> Scurvy
APOE, GLB1, NPC1, SMPD1, NPC2 -> Sea-Blue Histiocyte Syndrome
IL4, IL6, IL13, MMP9, CCL24 -> Seasonal allergic conjunctivitis
IL5, ADRB2, IL4R -> Seasonal rhinitis
TLE1 -> Sebaceoma
F2RL1 -> Sebaceous Gland Diseases
LEF1, MSH6, MRC1 -> Sebaceous Gland Neoplasms
BCL2, SIAH1, TP53 -> Sebaceous adenocarcinoma of eyelid
MRC1, MSH2 -> Sebaceous gland tumors
KRT17 -> Sebocystomatosis
ZNF750 -> Seborrhea-Like Dermatitis with Psoriasiform Elements
CYP51A1, POMC, ST11 -> Seborrheic dermatitis of scalp
ATR, PCNT, CEP152 -> Seckel syndrome 1
CACNA1D, CACNA1S, GABRA3, LMNA, KCNJ18 -> Second degree atrioventricular block
ERCC6 -> Second metatarsal posteriorly placed
